Set: Stavudine
Species: Homo sapiens
Database: Harmonizome dataset CTD Gene-Chemical Interactions
Description: A nucleoside analogue obtained by formal dehydration across positions 2 and 3 of thymidine. An inhibitor of HIV-1 reverse transcriptase (Chemical Entities of Biological Interest Ontology, CHEBI_63581)
Link: http://ctdbase.org/detail.go?type=chem&acc=D018119
Set type: chemical
Association: gene-chemical associations by manual literature curation
Measurement: association by literature curation

Genes (19):
CDKN1A, SLC29A3, FASN, PPARG, TYMP, SLC25A19, HFE, CDKN2A, IL1B, BCL2, PTGS2, LEP, CCL2, TNF, ADIPOQ, GAN, CEBPA, IL6, ALB
